# Crohn's disease

Organism: Homo sapiens
Source: DISEASES (Jensen lab), knowledge channel; confidence from 1 to 5

An intestinal disease that involves inflammation located in intestine.

Genes annotated directly: confidence 5, MedlinePlus (14):
ATG16L1, HLA-DRB1, IL10, IL12B, IL23R, IRGM, JAK2, LRRK2, MUC2, NOD2, SLC22A4, SLC22A5, STAT3, TYK2

Identifier: DOID:8778
Synonyms: Crohn's disease of colon; Crohn's disease of large bowel; Crohn's enteritis; Crohn disease; Crohns disease; granulomatous colitis
Parent terms: is a inflammatory bowel disease
